Gene set: er to golgi transport vesicle
Species: Homo sapiens
Database: Harmonizome dataset COMPARTMENTS Curated Protein Localization Evidence Scores
Description: A vesicle that mediates transport from the endoplasmic reticulum to the Golgi complex; bears a coat formed of the COPII coat complex proteins; such vesicles found associated with endoplasmic reticulum (ER) membranes at steady state, and are involved in ER to Golgi (anterograde) vesicle transport. (Gene Ontology, GO_0030134)
Set type: cellular component
Association: protein-cellular component associations by integrating evidence from manual literature curation
Measurement: association by literature curation

Genes (46):
- YIPF5 (Yip1 domain family member 5)
- TICAM2 (TIR domain containing adaptor molecule 2)
- SEC31A (SEC31 homolog A, COPII component)
- ECPAS (Ecm29 proteasome adaptor and scaffold)
- SEC24C (SEC24 homolog C, COPII component)
- SEC24D (SEC24 homolog D, COPII component)
- SREBF2 (sterol regulatory element binding transcription factor 2)
- SREBF1 (sterol regulatory element binding transcription factor 1)
- SEC13 (SEC13 homolog, nuclear pore and COPII component)
- LMAN2L (lectin, mannose binding 2 like)
- TMED7 (transmembrane p24 trafficking protein 7)
- VMA21 (vacuolar ATPase assembly factor VMA21)
- KLHL12 (kelch like family member 12)
- HLA-DQA2 (major histocompatibility complex, class II, DQ alpha 2)
- SEC24B (SEC24 homolog B, COPII component)
- HLA-B (major histocompatibility complex, class I, B)
- CD74 (CD74 molecule)
- HLA-DQB2 (major histocompatibility complex, class II, DQ beta 2)
- HLA-DPB1 (major histocompatibility complex, class II, DP beta 1)
- HLA-DQB3 (major histocompatibility complex, class II, DQ beta 3)
- SEC23A (SEC23 homolog A, COPII component)
- LMAN1 (lectin, mannose binding 1)
- HLA-A (major histocompatibility complex, class I, A)
- HLA-DRA (major histocompatibility complex, class II, DR alpha)
- STX17 (syntaxin 17)
- MCFD2 (multiple coagulation factor deficiency 2, ER cargo receptor complex subunit)
- HLA-DQB1 (major histocompatibility complex, class II, DQ beta 1)
- HLA-DRB1 (major histocompatibility complex, class II, DR beta 1)
- SEC24A (SEC24 homolog A, COPII component)
- HLA-E (major histocompatibility complex, class I, E)
- HLA-DQA1 (major histocompatibility complex, class II, DQ alpha 1)
- SAR1B (secretion associated Ras related GTPase 1B)
- HLA-F (major histocompatibility complex, class I, F)
- HLA-DPA1 (major histocompatibility complex, class II, DP alpha 1)
- HLA-DRB3 (major histocompatibility complex, class II, DR beta 3)
- HLA-G (major histocompatibility complex, class I, G)
- B2M (beta-2-microglobulin)
- HLA-DRB4 (major histocompatibility complex, class II, DR beta 4)
- HLA-DRB5 (major histocompatibility complex, class II, DR beta 5)
- HLA-C (major histocompatibility complex, class I, C)
- USO1 (USO1 vesicle transport factor)
- APP (amyloid beta precursor protein)
- VANGL2 (VANGL planar cell polarity protein 2)
- SEC23B (SEC23 homolog B, COPII component)
- PCSK9 (proprotein convertase subtilisin/kexin type 9)
- YIPF6 (Yip1 domain family member 6)
